Organism: Homo sapiens
Source: miEAA, miRTarBase mature

microRNAs (46):
- hsa-miR-4695-3p
- hsa-miR-4433b-5p
- hsa-miR-4799-5p
- hsa-miR-6736-3p
- hsa-miR-10a-3p
- hsa-miR-1224-3p
- hsa-miR-6782-3p
- hsa-miR-6836-3p
- hsa-miR-770-5p
- hsa-miR-2054
- hsa-miR-6787-3p
- hsa-miR-6778-3p
- hsa-miR-1226-3p
- hsa-miR-331-3p
- hsa-miR-4638-5p
- hsa-miR-668-3p
- hsa-miR-4712-5p
- hsa-miR-455-3p
- hsa-miR-6514-5p
- hsa-miR-6791-3p
- hsa-miR-6829-3p
- hsa-miR-186-3p
- hsa-miR-6851-5p
- hsa-miR-1910-5p
- hsa-miR-1304-3p
- hsa-miR-5685
- hsa-miR-1260a
- hsa-miR-1-3p
- hsa-miR-1260b
- hsa-miR-16-1-3p
- hsa-miR-6834-3p
- hsa-miR-155-5p
- hsa-miR-3689d
- hsa-miR-4774-3p
- hsa-miR-3152-5p
- hsa-miR-4772-3p
- hsa-miR-3121-5p
- hsa-miR-27b-3p
- hsa-miR-4433a-5p
- hsa-miR-4690-3p
- hsa-miR-4802-5p
- hsa-miR-27a-3p
- hsa-miR-370-5p
- hsa-miR-92a-3p
- hsa-miR-6890-3p
- hsa-miR-513a-5p

microRNA set: GNPNAT1
